Phenotype: increased proline import
Species: Schizosaccharomyces pombe
Database: PomBase single-locus phenotype annotations
Description: A cellular process phenotype observed in the vegetative growth phase of the life cycle in which the import of proline into the cell occurs to a greater extent than normal.
Identifier: FYPO:0003258
Synonyms: increased L-proline import across plasma membrane; increased proline import during vegetative growth; increased proline import into cell; increased proline uptake
Parent terms: is a increased amino acid import during vegetative growth; is a abnormal proline import

Genes whose perturbation gives this phenotype (1):
- isp7 (2-oxoglutarate-Fe(2+) oxygenase superfamily protein): isp7delta (deletion, Substance quantification) PMID:24344203
